Organism: Aspergillus nidulans FGSC A4
Source: Gene Ontology annotations
Aspect: molecular function
Evidence codes: IEA electronic annotation

Genes annotated directly: enables, IEA (8):
ANIA_02298, ANIA_02416, ANIA_02441, ANIA_02450, ANIA_04714, atg7, uba4, ubaA

GO term: ubiquitin-like modifier activating enzyme activity
Catalysis of the activation of small proteins, such as ubiquitin or ubiquitin-like proteins, through the formation of an ATP-dependent high-energy thiolester bond.
Identifier: GO:0008641
Parent terms: is a ligase activity, forming carbon-sulfur bonds; is a catalytic activity, acting on a protein; is a ATP-dependent activity
Child terms with annotated genes: ubiquitin activating enzyme activity (1); Atg12 activating enzyme activity (1); Atg8 activating enzyme activity (1); NEDD8 activating enzyme activity (2); SUMO activating enzyme activity (1); URM1 activating enzyme activity (1)
